Organism: Homo sapiens
Source: ChEA3 tissue library, prostate
Content: genes co-expressed with the factor in samples of this tissue

Co-expressed genes (300):
NRBF2 GLIPR1 FZD8 VCL INHBB CCNY KLF10 EPB41L3 FUT8 KRT81 DKK1 COL13A1 SAR1A DPF3 FAM149B1 ZNF248 RPE65 JMJD1C APOBEC3C RP4-742C19.12 SPAG9 ABLIM3 KRT87P RASSF8 MAN1A1
PKIA PPP3CB SAMD8 SERPINB7 PTK2 SYT9 ECD FRMD6 RNF182 POLR3A SRGN SEC24C RP11-281P11.1 GPR4 ASAP1 FERMT2 NRP1 PODXL FBN2 PSEN1 KIAA1549L PPARG GALNT6 TENM4 PIGC
LPAR1 FCHSD2 KTN1 ERGIC2 RIPK2 NFE2L3 CYRIB SIPA1L1 SYT16 CHML FMN2 PARD3 ANXA7 TBC1D23 SIRPB3P SNAPC1 WWTR1 ADAM19 DECR1 AOX1 CAMK2G DCAF4 ROBO4 SMURF2 GBX2
VEZF1 USP12 SHISA3 KRT85 C2CD2 BMAL2 OXTR PRSS3 CD59 CLMP VTI1B STX1A FGFR1OP2 ZC3H12C PRRC2C COL6A2 CUL2 GLRX PSMD4P1 NTSR1 CDCP1 SLC20A1 ARHGAP29 SEMA7A AP3M1
VSTM5 NOG SPRED1 NES TMEM92 CTD-2509G16.3 KCNMA1 VAMP4 MROH3P PXDN NUDT13 COL6A1 KRTAP1-5 RCAN1 TRIM9 COX16 FAM107B PSMC6 RASL11A OPN3 SLC35F2 ADO PSMA3 CLINT1 AKAP12
RP11-564P9.1 SEC14L1 NPAS2 TM4SF1 FEZ2 GOSR2 BCAR3 IL7R BHLHE41 ENY2 ARHGAP31 SPATS2L WASHC2A PCDHA12 IL33R GLIS3 LPXN C5orf46 SGCB CTHRC1 PTX3 PGM2L1 OPRL1 B3GALNT1 DCAF13
PHACTR3 PAX6 MAP4K4 OR10J3 AL356053.1 SLC36A4 TMEM158 KLHL4 TSPYL5 GPR39 SLC16A9 ASAH2B PDE1C TSPAN6 CLOCK NDST2 MSANTD2 DNAJC9 TMEM255B PLS3 ETS1 MED21 FOXA2 ZNF281 KAT6B
MARK2P11 RDH10 LMO7 PITPNC1 ABI3BP FRMD3 FOSL1 DUSP5 POFUT4 CTB-47B8.5 CTSC ROCK2 ITGB1 IGF2BP2 PHF20L1 TMEM156 LOXL1 TMEM165 TGFB2 TNNT1 PI3 MAX HNRNPH3 CNTNAP3 CDH11
MAMLD1 TSPAN5 VEGFC MANSC4 IQCJ ACTN1 SPRY4 FNTB ATG16L1 GNG2 BCL2A1 VEPH1 ACOT9 SERPIND1 KLHL20 INSYN2B RBM7 SLCO4A1 MNAT1 ERCC6 TRIM58 EMP1 RAP1B SPIRE1 LLPH
ZNF365 EVA1A KRTAP4-9 SMARCA1 CREB5 RAD18 INAVA SYNJ2 GDPD5 CXCL6 PTPN2 PLAU B3GNT5 ATG14 KMO MMP23A LTBP1 FGF1 KATNBL1 CLTRN ZNF251 ADGRE5 RTL8B PIP4K2A ODAD2
FBXO34 SIRPD SAP30BP CD44 MSMP SCGB3A2 ZFYVE26 TMSB4X NFIL3 RP11-352E6.2 STK17A MET DCAF5 NAA30 ANO1 SH3TC2 H3-3B RP11-545J16.1 ANXA5 ELOC FSTL1 ADAMTS14 CSTF2T CEP170 TFPI2
IFIT5 ZFYVE1 C12orf56 P2RY2 PRNP IL23A LIF KRT75 EXT1 NHS SAMD4A ARHGAP21 BMS1P11 C11orf96 LLNLR-271C9.1 MAT2A GBP3 CHCHD1 CAPN2 NIPA1 BNIP3P4 PRR5L POU1F1 GPRC5C NBN

Transcription factor: CREM (cAMP responsive element modulator)
